GO term: protein deubiquitination involved in ubiquitin-dependent protein catabolic process
Species: Gallus gallus
Database: Gene Ontology annotations
Description: The removal of one or more ubiquitin groups from a protein as part of a process of ubiquitin-dependent protein catabolism.
Identifier: GO:0071947
Parent terms: is a protein deubiquitination; part of ubiquitin-dependent protein catabolic process
Aspect: biological process
Evidence codes: IBA biological aspect of ancestor; IEA electronic annotation

Genes annotated directly (4):
- OTUD7A (OTU deubiquitinase 7A): involved in, IBA
- OTUD7B (OTU deubiquitinase 7B): involved in, IBA
- TNFAIP3 (TNF alpha induced protein 3): involved in, IBA
- ZRANB1 (zinc finger RANBP2-type containing 1): involved in, IBA; IEA
